Organism: Xenopus tropicalis
Source: Alliance of Genome Resources disease annotations
Evidence codes: IEA electronic annotation

Associated genes (3):
- cd68 (CD68 molecule): marker via orthology, IEA based on CD68 (Hsa)
- fgfr3 (fibroblast growth factor receptor 3 (achondroplasia, thanatophoric dwarfism)): marker via orthology, IEA based on FGFR3 (Hsa)
- spa17 (sperm autoantigenic protein 17): marker via orthology, IEA based on SPA17 (Hsa)

Disease: Merkel cell carcinoma
A skin carcinoma that is characterized by the presence of a trabecular glandular architectural pattern.
Identifier: DOID:3965
Synonyms: Merkel cell cancer; Merkel cell tumor; Merkle tumors; trabecular adenocarcinoma; trabecular carcinoma
Parent terms: is a neuroendocrine carcinoma; is a skin carcinoma; is a Polyomavirus Infections; is a Tumor Virus Infections
